microRNA set: histone H2A-K15 ubiquitination (GO:0036352)
Species: Homo sapiens
Database: miEAA, GO Annotations indirect mature

microRNAs (29):
hsa-miR-642b-3p hsa-miR-3074-3p hsa-miR-4802-3p hsa-miR-490-5p hsa-miR-1228-3p hsa-miR-195-5p hsa-miR-4643 hsa-miR-6744-5p hsa-miR-15b-5p hsa-miR-15a-5p hsa-miR-1255b-5p hsa-miR-6865-3p hsa-miR-642a-3p hsa-miR-1255a hsa-miR-107 hsa-miR-425-5p hsa-miR-133b hsa-miR-16-5p hsa-miR-6838-5p hsa-miR-92b-3p hsa-miR-497-5p hsa-miR-103a-3p hsa-miR-4667-3p hsa-miR-424-5p hsa-miR-4717-3p
hsa-miR-5587-5p hsa-miR-1277-5p hsa-miR-5581-3p hsa-miR-133a-3p
